Rifampin
Homo sapiens, Harmonizome dataset CTD Gene-Chemical Interactions

Link: http://ctdbase.org/detail.go?type=chem&acc=D012293
Set type: chemical
Association: gene-chemical associations by manual literature curation
Measurement: association by literature curation

Genes (73):
- TNF (tumor necrosis factor)
- GSTT1 (glutathione S-transferase theta 1)
- CYP2B6 (cytochrome P450 family 2 subfamily B member 6)
- BCL2 (BCL2 apoptosis regulator)
- SRC (SRC proto-oncogene, non-receptor tyrosine kinase)
- IL6 (interleukin 6)
- IL10 (interleukin 10)
- CFLAR (CASP8 and FADD like apoptosis regulator)
- CRP (C-reactive protein)
- CES1 (carboxylesterase 1)
- CXCL1 (C-X-C motif chemokine ligand 1)
- AADAC (arylacetamide deacetylase)
- CASP3 (caspase 3)
- CDKN1A (cyclin dependent kinase inhibitor 1A)
- CASP8 (caspase 8)
- BCL2L1 (BCL2 like 1)
- CYP27A1 (cytochrome P450 family 27 subfamily A member 1)
- NR3C1 (nuclear receptor subfamily 3 group C member 1)
- SLCO2B1 (solute carrier organic anion transporter family member 2B1)
- IL1B (interleukin 1 beta)
- MAPKAPK2 (MAPK activated protein kinase 2)
- CYP2C8 (cytochrome P450 family 2 subfamily C member 8)
- CXCL10 (C-X-C motif chemokine ligand 10)
- XIAP (X-linked inhibitor of apoptosis)
- ABCB1 (ATP binding cassette subfamily B member 1)
- GPT (glutamic--pyruvic transaminase)
- CYP24A1 (cytochrome P450 family 24 subfamily A member 1)
- ABCC2 (ATP binding cassette subfamily C member 2)
- PPARGC1A (PPARG coactivator 1 alpha)
- NCOA1 (nuclear receptor coactivator 1)
- LEP (leptin)
- OCLN (occludin)
- POR (cytochrome p450 oxidoreductase)
- CYP1A1 (cytochrome P450 family 1 subfamily A member 1)
- FAS (Fas cell surface death receptor)
- ABCG1 (ATP binding cassette subfamily G member 1)
- PRKDC (protein kinase, DNA-activated, catalytic subunit)
- SLCO1B3 (solute carrier organic anion transporter family member 1B3)
- NCOR2 (nuclear receptor corepressor 2)
- CYP3A4 (cytochrome P450 family 3 subfamily A member 4)
- CYP2E1 (cytochrome P450 family 2 subfamily E member 1)
- SNCA (synuclein alpha)
- TJP1 (tight junction protein 1)
- HNF4A (hepatocyte nuclear factor 4 alpha)
- RXRA (retinoid X receptor alpha)
- MED1 (mediator complex subunit 1)
- ABCB11 (ATP binding cassette subfamily B member 11)
- ATM (ATM serine/threonine kinase)
- NCOA2 (nuclear receptor coactivator 2)
- CES2 (carboxylesterase 2)
- FASLG (Fas ligand)
- CCL5 (C-C motif chemokine ligand 5)
- ABCA1 (ATP binding cassette subfamily A member 1)
- AHR (aryl hydrocarbon receptor)
- MKI67 (marker of proliferation Ki-67)
- VEGFA (vascular endothelial growth factor A)
- CYP2A6 (cytochrome P450 family 2 subfamily A member 6)
- BAX (BCL2 associated X, apoptosis regulator)
- NR1I2 (nuclear receptor subfamily 1 group I member 2)
- NCOA6 (nuclear receptor coactivator 6)
- PPARA (peroxisome proliferator activated receptor alpha)
- HGF (hepatocyte growth factor)
- GSR (glutathione-disulfide reductase)
- ABCC3 (ATP binding cassette subfamily C member 3)
- NCOR1 (nuclear receptor corepressor 1)
- GSTP1 (glutathione S-transferase pi 1)
- CYP2C9 (cytochrome P450 family 2 subfamily C member 9)
- CYP2C19 (cytochrome P450 family 2 subfamily C member 19)
- SCARB1 (scavenger receptor class B member 1)
- SLCO1B1 (solute carrier organic anion transporter family member 1B1)
- CYP1A2 (cytochrome P450 family 1 subfamily A member 2)
- GSTM1 (glutathione S-transferase mu 1)
- NR1I3 (nuclear receptor subfamily 1 group I member 3)
